Organism: Escherichia coli K-12 MG1655
Source: iModulonDB, dataset precise1k
Method: independent component analysis of an RNA expression compendium
Expression variance explained: 0.59%

Member genes:
- rnk (b0610): nucleoside diphosphate kinase regulator [Transcription]
- ynfM (b1596): putative transporter YnfM [Amino acid transport and metabolism]
- ftp (b2214): FAD:protein FMN transferase [Coenzyme transport and metabolism]
- yfgJ (b2510): zinc ribbon domain-containing protein YfgJ [Function unknown]
- recX (b2698): RecA inhibitor RecX [Function unknown]
- ygcW (b2774): putative deoxygluconate dehydrogenase [Lipid transport and metabolism]
- yqcC (b2792): DUF446 domain-containing protein YqcC [Function unknown]
- dnaG (b3066): DNA primase [Replication, recombination and repair]
- greA (b3181): transcription elongation factor GreA [Transcription]
- obgE (b3183): GTPase ObgE [Function unknown]
- yhbE (b3184): inner membrane protein YhbE [Amino acid transport and metabolism]
- rarD (b3819): putative transporter RarD [Function unknown]
- yjaA (b4011): stress response protein [Function unknown]
- yjbE (b4026): uncharacterized protein YjbE
- yjeT (b4176): DUF2065 domain-containing protein YjeT [Function unknown]

iModulon: Nucleotide Stress iModulon
Function: DNA repair; stringent response signaling via ppGpp; ribosomal biogenesis and stability
Category: Uncharacterized
